familial hemophagocytic lymphohistiocytosis 5
Caenorhabditis elegans, Alliance of Genome Resources disease annotations

A hemophagocytic lymphohistiocytosis that has material basis in a mutation of the STXBP2 gene on chromosome 19p13.2.

Identifier: DOID:0110925
Synonyms: familial hemophagocytic lymphohistiocytosis 5 with or without microvillus inclusion disease; FHL5; HLH5; HPLH5; STXBP2-RELATED CONDITION
Parent terms: is a monogenic disease; is a Familial Hemophagocytic Lymphohistiocytoses
Evidence codes: IEA electronic annotation

Associated genes (1):
- unc-18 (Acetylcholine regulator unc-18): implicated via orthology, IEA based on STXBP2 (Hsa)
